Organism: Homo sapiens
Source: Probes & Drugs

Targets (5):
- MURA: covalent
- MYB (MYB proto-oncogene, transcription factor): cellular pActivity 4.51
- PKM (pyruvate kinase M1/2): biochemical pActivity 5.82
- TAS2R46 (taste 2 receptor member 46): cellular pActivity 5.07
- TERT (telomerase reverse transcriptase): cellular pActivity 4.19

Compound: COSTUNOLIDE
